# GO0019003 gdp binding

Organism: Mus musculus
Source: miEAA, miRWalk GO mature

microRNAs (23):
- mmu-miR-223-3p
- mmu-miR-16-5p
- mmu-miR-9-5p
- mmu-miR-322-5p
- mmu-miR-24-3p
- mmu-miR-15a-5p
- mmu-miR-17-5p
- mmu-miR-26a-5p
- mmu-miR-758-3p
- mmu-miR-124-3p
- mmu-miR-195a-5p
- mmu-miR-1a-3p
- mmu-miR-136-5p
- mmu-miR-301b-3p
- mmu-miR-155-5p
- mmu-miR-19b-3p
- mmu-miR-340-5p
- mmu-miR-34b-5p
- mmu-miR-181a-5p
- mmu-miR-15b-5p
- mmu-miR-425-5p
- mmu-miR-7b-5p
- mmu-miR-149-5p
